# GATA5 (GATA binding protein 5)

Organism: Homo sapiens
Source: ChEA3 tissue library, liver
Content: genes co-expressed with the factor in samples of this tissue

Co-expressed genes (300):
CTSV, PITX2, SKP2, CDKN1C, IHH, LAMA1, HIC2, NEU1, CACHD1, STX3, ZNF826P, BIN1, SACK1F, BRSK1, CYMP, TYRO3, MAGEL2, AFP, PKDCC, ZNF614, SLC36A1, GRIP1, CLDN6, CCDC183, B4GALT4,
APLP2, REEP1, SLIT3, LRRC1, FAM220CP, SPART, MOB3B, IGSF3, SYT6, NR6A1, TRIM6, CLDN19, SYTL5, UGT3A2, FLRT2, ST8SIA2, IGF2BP1, THOC5, MYH10, KPNA3, SALL4, PI4KAP2, PAPSS1, ZRANB3, LL0XNC01-131B10.2,
PWWP3B, HTR1E, NAALAD2, GPC3, NLRP2, NUDT4, MAGED2, FLRT3, SLC7A6, DNMT3B, TAFA4, COL4A6, LHFPL2, SMIM10L2A, CTPS2, PLEKHH1, APELA, RP11-366M4.14, S100A13, CDH2, CCKBR, MORF4L2, MDFI, OTX2, GATA6,
MAGED1, SLN, RBM11, HMGCR, CDX2, ADAMTS19, MFSD6L, TRIM71, AK4, SLC7A7, PARM1, RAB3D, FYRD1, MOSPD1, GLB1, HEPH, OLFML3, OR4E1, ZNF711, ZNF761, TCP11X2, ARID3B, CA8, PTPN5, IGDCC4,
SCML2, PTPN13, HNRNPA1P27, CASK, F2RL1, PISD, NAP1L4P1, ZNF730, HOOK3, RCBTB1, CIB2, MYO9A, TMEM41A, GOLM1, ENTREP2, SLC25A36, CKB, P2RY6, RPRM, ALPK3, SELENOV, S100A14, SPINT1, TMEM164, BEX1,
XKRX, VANGL2, DAGLA, GAL3ST3, MFGE8, ESRP1, RCC2P6, FAR1, ESRRG, ZNF702P, VCAN, SPMIP5, AMOT, EFNB2, APOA4, INPP5F, MARCKS, SURF4, CATSPERG, HMGN1, IGSF11, ADD3, TMEM255A, MAGED4B, ROR2,
P3H2, FMOD, C1QL2, GABRB1, SLC2A3, GJA1, TRIM24, UBE2Q2, VAT1, DDB1, TIMM10B, SUCO, TPM3P9, ATP5F1A, RFX6, BMP2, RTL9, ABCA7, CRIPTOP7, TMED9, PCDHA10, MYO3A, ACLY, PSEN1, RAVER2,
OOSP2, PNPT1, ASH2L, RGS9BP, ASIC2, ZBTB40, BMF, SLC39A10, SKA1, DDX52, FZD3, CCNE1, NDNF, ITLN2, APBB1, GGT3P, DNASE1, DNAJC6, NSUN7, DVL2, TFCP2L1, PLXNC1, DLGAP3, DGAT1, SPINK1,
GNPDA1, GFPT1, TUB, TMEM98, ZNF518B, ALDH18A1, CCNJ, ZNF468, RFLNA, EPHB3, ZNF90, PLEKHG6, KCNJ16, FZD5, PDE6A, EDARADD, KLHDC8A, IWS1, LIG3, DUSP9, SERTM1, DHRS11, SLC1A3, PLTP, CRACD,
PGF, HS6ST2, ROBO2, COL4A5, BNIP3P15, KIF26B, ZFP42, DHX32, OVOL2, USP51, AMMECR1, CLCN3, SLC3A2, SLC2A7, AC078899.3, CABLES2, CCDC8, NUDT4B, NUDT4P2, AQP3, TLN2, PNMA8A, RBBP7, NLRP7, CAMK2D,
DRD2, DOCK3, RP11-420K14.1, MIER3, CTD-2224J9.8, ZNF607, IGSF1, F11R, FAF2, ARID3A, SPRING1, FAM174B, OCLN, PAK1, DCPH1, EDA, SERPINH1, NT5C2, TESK2, KCNK10, AMHR2, VN1R81P, GPR160, PRDX4, RCN2,
SOFU1, TOP6BL, EPCAM, ZNF391, DLAT, DDOST, ODC1, PRSS35, DPYSL3, NRAS, PRR5, CEP350, LRP2, ADGRD1, ZNF204P, SQLE, USP11, OSBPL8, GBF1, PROM1, DUSP13B, VCP, TCAF1, GGA2, ATP7B
